PKNOX1 (PBX/knotted 1 homeobox 1)
Homo sapiens, ChEA3, ARCHS4 co-expression library

Content: the 300 genes whose expression follows the factor's most closely across public RNA-seq samples

Co-expressed genes (300):
TAC4, SPATA2P1, RNGTTP1, RPL12P9, ANKLE1, TFAP4, KRTAP20-1, MRPL51P2, SLC6A6P1, KRTAP22-1, KRTAP19-11P, KRTAP19-8, SHISAL2A, PPP1R2P2, RPL18AP2, KRTAP27-1, CYCSP41, ZNF793, MARCHF3, FAM180B, KASH5, LRRC74B, LHFPL5, KRTAP8-2P, KRTAP13-6P,
KRTAP22-2, DGKA, ZBTB8B, METTL21AP1, KRTAP6-1, KRTAP20-4, FDX1P2, CA5A, GABRB2, ZNF556, CHODL, TCF23, SLC25A15P4, TSLIG3C, KRTAP19-6, FAM221A, OLA1P3, TMEM266, KIR3DX1, NLRP11, ZNF713, KRTAP21-2, FOXL2NB, CHAF1B, ZNF299P,
ZBTB8A, KRTAP20-2, AP4S1, TRIM73, HCAR1, FOXI2, TUBAP1, PCDHA4, FBXW11P1, MTND6P21, PDLIM1P3, CCDC122, TNFRSF13C, ZNF716, ZNF774, MCF2L2, MAS1, KRTAP19-7, RPL37P4, LCA5L, KRTAP20-3, PCBP3, TMEM105, RBPMSLP, NPFFR1,
C5AR2, SNX19P1, CATSPERG, LRRC57, TCP10L, SLC35E3, BEST1, HUNK, LRRC36, ZNF70, MORN3, ZNF665, NMNAT1, MINK1, RPS6KA5, KCNJ5, GANAB, GTF2IRD2, ZNF506, FAM228B, PPP5D1P, TLCD2, KRTAP21-3, RPS6KL1, PDE11A,
PPP1R1C, GTF2IP7, PKD1L2, TCP10L3, PDZD7, IZUMO2, CNR2, LY6G6E, PTGR2, OR7D2, NPAP1, PCDHB1, RNF6P1, TREML2, CCNB3P1, LYRM4, ZNF674, KIF6, ATP1A4, SLFN12L, TSPEAR, ADRB3, ATXN7L3, TOGARAM2, ZNF850,
MPV17L, GEMIN6, NOS1, RD3, LASP1NB, ADGRD2, ZNF891, HYKK, RBM22P2, KCTD19, TMEM78, ZBTB3, RHBG, RILPL1, WFDC1, USP25, CFAP92, FBXL2, ARL10, RPS26P5, PCDHGA8, KLF2P4, HYPK, BCAS4, PIGP,
HNRNPA1P54, HELB, SLC9A4, LPO, KCNE2, SLC2A11, TRIM72, U2AF2, EFCAB3, MOGAT3, SPIRE2, GALR1, IFT22, XPNPEP3, PRR19, UPF1, CCDC169, LINC02210, BLTP2, MTCYBP21, NUCB1, CFAP69, LLPHP2, PDCD6IPP2, ZNF382,
P2RX5-TAX1BP3, HDGF, TRAF7, RNFT2, INO80C, PCBP2P1, PRKCSH, MAPK6P2, CHRNA7, WTIP, IRAK1BP1, PRRC2A, STPG1, ZNF554, SLC14A2, ZNF785, RDH13, HNRNPL, OR5BN2P, PSPN, GSDMA, MSANTD2P1, NUGGC, HINFP, PGBD4,
TMEM212, NFE2L1, MOGS, GLB1L3, MRPS17P1, TAOK2, FAAP24, PRPF19, INPPL1, HTN1, ZNF26, SLC5A3, OPA3, SLC25A16, HERC2P8, PCDHA9, PTPA, HERC2P5, TCEANC2, TMEM192, RAD23B, FAM227A, DAND5, MGAT4B, SLC26A8,
TCP10L2, CNKSR3, SLC27A5, GABPB2, DNAJC28, NCMAP, ZNF8, EIF4G1, USHBP1, ISY1-RAB43, TMEM213, MGAT4C, DDX50P1, NOP9, PDE4C, DSCR8, MTCYBP13, NDUFV3, ASB18, UQCRHL, METTL21A, ACBD7, THAP12P9, PCBD2, SLC36A2,
SMG5, ZNF519, P4HB, DGKB, THUMPD1P1, ZNF99, PLA2G4C, SPATA6L, RPL23AP35, NELFB, CCDC125, PPP1R9B, SETD4, SGK3, AMD1P4, EFCAB12, TIMM9P2, STRC, PAAF1, MTO1, SCN11A, ZNF383, HSF2BP, ZNF490, TPTE2P2,
ZNF320, AKT1, ZNF829, EEF2, CYB5R5, FER1L5, NACC1, STOML1, KDM5C, POLN, CCDC90B, ARF3, BNIP3P28, FAM168B, GNB1, DPRXP5, AGO3, ZNF385C, DISP2, APH1A, ZNF445, ASB3, FAM120A, SEPTIN14, ADAMTSL3
